Transcription factor: GTF2IRD2 (GTF2I repeat domain containing 2)
Species: Homo sapiens
Database: ChEA3 tissue library, circulatory
Content: genes co-expressed with the factor in samples of this tissue

Co-expressed genes (300):
DMAC2L, ZNF891, ZNF383, TRMT9B, FAM221A, ZNF493, MCF2L2, RP11-307A17.2, SAG, L3MBTL4, NCOA1, C15orf40, PIAS2, FAM227A, SLC35E3, METTL21A, ZNF382, PPARGC1B, ZNF844, CATSPER2, WDR31, MDM4, CCDC30, KIR3DX1, RPS6KA5,
SCAND2P, SRGAP3, AMY2B, OPRD1, ZNF431, ADCY2, TMEM116, GPLD1, AP4S1, HIF3A, ZNF566, ZNF506, TOGARAM2, GABPB2, ZNF527, ZC3H6, HLA-DQA1, ZNF660, SUZ12P1, PLIN5, NANOG, NPFFR1, SLC14A2, MUC20, PLEKHA5,
ZNF91, RGMA, SFXN2, C5AR2, ARIH1, PTBP2, KCNJ5, PRDM7, CTCFL, FSD2, CARF, SLC27A5, ZNF665, ATXN3, SLC4A5, ASB3, RRAGD, ZNF345, CA5B, ASPA, CDKL5, TNRC6B, ZNF540, PDE6A, ADGRF1,
SH2D3A, TRIM73, RP11-111M22.2, WFDC1, ZNF793, IYD, ZNF546, PGBD4, ZNF674, GLB1L3, LRRC74B, ZBTB20, TCEANC, CTD-2311M21.2, ZNF568, FBXL20, ZNF8, CYB5R5, GIPR, ZNF529, FBXO48, THAP5, NCAM1, ACOT11, STOX2,
ZNF713, ZNF7, ZNF37BP, KLHL33, INO80D, KBTBD12, CA5A, ZNF224, HINFP, ZNF556, ZNF611, THAP6, MGAT4C, KRABD5, TMEM236, KIF6, FRRS1L, RPP14, ATP1B2, SEC14L5, SSTR2, SLC30A2, ZNF273, C4BPB, STARD9,
KANSL1L, HOGA1, CSMD3, UBAP1L, AGO3, TCF23, CROCCP3, ZNF789, EFCAB6, SLC24A4, MAPKAPK5, ZNF385D, GARNL3, SSBP2, ZNF483, TLCD2, ZNF875, ZNF347, ZBTB25, ZNF774, ST8SIA5, INPP5B, DSC2, SACK1F, DPH6,
ERBB3, GREB1, FBXO24, ATXN7, ACSBG1, LYRM7, DPY19L1P1, ZNF829, CHRNA7, RREB1, RHD, CTD-2026D20.3, TCEANC2, USP49, CFAP97D1, KCNV1, NHLRC2, SOX6, RNASEH2B, SLC25A16, CYP3A5, C3orf62, C4orf36, DAPK2, KLRD1,
LCLAT1, MRPL42, RSKR, ACSF3, SPPL2A, RC3H1, PCDHA4, ZNF652, WNT2B, ASB18, RP11-74M13.4, BDH1, SLC2A4, FOXL2NB, CTC-281F24.3, DRC8, CYP4F8, MMS22L, RP11-33B1.1, DNAL1, PPM1K, TDRD3, PCBD2, RP11-226E21.4, SPIB,
ZNF562, TIMM23B, ARHGAP26, SCIN, ARL17B, ZNF791, PTGR2, SAR1B, HCAR1, TFDP2, SLC71A3P, C12orf76, EIF4E3, GPR155, STK33, POLR2J3, CBLB, SLC35A3, KCNA7, RP11-455G16.1, CTD-2554C21.2, PLXDC1, SEMA6A, ABHD18, PPM1L,
ZNF708, ZNF445, TMEM192, BBIP1, HYCC2, ABRAXAS1, ZFAND4, ZDHHC15, SEPTIN14, ZFP82, ZNF101, PATL2, SYT15, ZNF667, SCAI, RP11-10O17.1, KATNAL2, ZNF141, EXOSC6, TTC39B, OPRM1, DLEU1, PCDHGA8, CREB5, MTO1,
SPN, GK5, HSPBAP1, FPGT-TNNI3K, FILIP1, DBT, L2HGDH, TSPOAP1, MYCBPAP, CCDC125, LILRB5, PPM1A, CNTNAP2, NDRG2, UBN2, SEC14L6, ZNF826P, N4BP2L2, NIBAN3, EML6, MCF2L, ZNF440, VIPR2, ANKS4B, HYKK,
TRMT10B, DCAF16, EPM2AIP1, ZNF200, TYW5, CAPS, LRRTM2, C2orf81, BMS1P1, ZNF780B, HELB, CD38, FBXO27, ALG10B, MYO18A, TUT4, UBE3D, MTRFR, GADL1, ATP1A2, XKR4, AKAP19, KLF8, TEX9, RNPC3
